Disease: Small cell lung cancer extensive stage
Species: Homo sapiens
Database: DisGeNET, all sources
UMLS: C0278726
Class: Neoplastic Process

Score below 0.1, mostly text-mined (13):
CD274, TP53, SCLC1, CD44, CISH, EGFR, LCN1, MAGEA4, VIP, SMUG1, SS18L1, CHPT1, DHDDS
